Phenotype: chemical accumulation increased
Species: Caenorhabditis elegans
Database: WormBase phenotype annotations
Description: Animals exposed to an exogenous chemical exhibit an abnormal increase in accumulation of this chemical in the body of the animals, compared to controls.
Identifier: WBPhenotype:0002643
Parent terms: is a chemical accumulation abnormal

Genes whose perturbation gives this phenotype (3):
- dpy-10 (Cuticle collagen dpy-10): (RNAi) WBPaper00061220
- dpy-9 (Nematode cuticle collagen N-terminal domain-containing protein): (RNAi) WBPaper00061220
- T14B4.19 (Tantalus domain-containing protein): (RNAi) WBPaper00061220
